PSAP (Homo sapiens): relations recorded in curated interaction databases

PSAP interacts with ACTB (IntAct/BioGRID) [PMID 26370502, 35831314]; ACTR2 (IntAct) [PMID 26370502]; AK2 (BioGRID) [PMID 31536960]; AK4 (BioGRID) [PMID 31536960]; APP (IntAct) [PMID 32814053]; APPBP2 (IntAct/BioGRID) [PMID 32296183]; BACE1 (BIND/HPRD) [PMID 15606899]; BAG3 (BioGRID) [PMID 22863883]; BAP1 (BioGRID) [PMID 35446349]; BCAT1 (BioGRID) [PMID 22863883]; BCL6 (BioGRID) [PMID 35008187]; BRCA1 (BioGRID/HPRD) [PMID 11313879, 22990118]; C1QBP (BioGRID) [PMID 22863883]; CANX (BioGRID) [PMID 35271311]; CASP14 (IntAct) [PMID 24872419]; CD1B (HPRD) [PMID 14716313]; CELSR1 (IntAct/BioGRID/HPRD) [PMID 16169070]; CFTR (IntAct/BioGRID) [PMID 17110338]; CHM (BioGRID) [PMID 35831314]; COPS6 (IntAct/BioGRID/HPRD) [PMID 16169070]; CPEB2 (BioGRID) [PMID 22157746]; CSNK1D (IntAct) [PMID 32814053]; CST1 (BioGRID) [PMID 36369321]; CTSB (BioGRID) [PMID 34709727]; CTSD (BioGRID/HPRD) [PMID 12083803].
PSAP interacts with CTSL (BioGRID) [PMID 34709727]; CUL3 (BioGRID) [PMID 35563538]; DISC1 (IntAct) [PMID 31413325]; DNAJA1 (BioGRID) [PMID 22939629]; DYRK1A (IntAct) [PMID 35914814]; ELOB (BioGRID) [PMID 35831314]; ERBB2 (IntAct/BioGRID) [PMID 25640309]; F2R (IntAct) [PMID 26370502]; FBXO6 (BioGRID) [PMID 22268729, 32409323]; FXN (BioGRID) [PMID 31536960]; GABARAPL2 (BioGRID) [PMID 31536960]; GATD3 (BioGRID) [PMID 31536960]; GBA1 (HPRD) [PMID 7613473]; GDAP1 (BioGRID) [PMID 22939629]; GLMN (BioGRID) [PMID 35831314]; GLRX5 (BioGRID) [PMID 31536960]; GPC1 (BioGRID) [PMID 27576135]; GRN (IntAct/BioGRID) [PMID 26370502, 33961781]; GTF2F1 (BioGRID) [PMID 22863883]; GUK1 (BioGRID) [PMID 31536960]; HINT1 (BioGRID) [PMID 31536960]; HNRNPC (BioGRID) [PMID 35831314]; HSP90AB1 (BioGRID) [PMID 35831314]; HSPA13 (IntAct) [PMID 35914814]; HSPA4L (BioGRID) [PMID 35831314].
PSAP interacts with HSPA8 (BioGRID) [PMID 32687490]; HSPB2 (IntAct) [PMID 26465331]; IFI30 (BioGRID) [PMID 35831314]; ISCA2 (BioGRID) [PMID 31536960]; KLK7 (IntAct) [PMID 24872419]; LAMB2 (BioGRID) [PMID 22863883]; LYN (IntAct) [PMID 32814053]; MAFF (IntAct/BioGRID/HPRD) [PMID 16169070]; MCM3 (BioGRID) [PMID 35831314]; MSRB3 (BioGRID) [PMID 31536960]; MTPN (BioGRID) [PMID 31536960]; MVP (BioGRID) [PMID 22863883]; MYC (BioGRID) [PMID 35013218]; NLGN3 (IntAct/BioGRID) [PMID 25464930]; NPM1 (BioGRID) [PMID 35831314]; NRP1 (BioGRID) [PMID 34709727]; NUP133 (BioGRID) [PMID 22939629]; NUP35 (BioGRID) [PMID 32344865]; OGA (BioGRID) [PMID 35831314]; OSBP (BioGRID) [PMID 35831314]; PAK1 (IntAct/BioGRID) [PMID 31980649]; PBK (BioGRID) [PMID 35831314]; PCDH7 (BioGRID) [PMID 36762613]; PEX5 (IntAct/BioGRID) [PMID 32296183]; PLAUR (BioGRID) [PMID 22939629].
PSAP interacts with PLOD2 (BioGRID) [PMID 35831314]; PMVK (BioGRID) [PMID 35271311]; PPP1CB (BioGRID) [PMID 35831314]; PRAG1 (IntAct/BioGRID) [PMID 16169070]; PRDX5 (BioGRID) [PMID 31536960]; PRKCA (BioGRID) [PMID 35831314]; PRSS3 (IntAct) [PMID 24872419]; RAB11FIP5 (BioGRID) [PMID 31536960]; RARA (BioGRID) [PMID 35831314]; RIGI (BioGRID) [PMID 32513696]; RPL24 (IntAct) [PMID 26370502]; RPL9 (BioGRID) [PMID 35831314]; RPL9P7 (BioGRID) [PMID 35831314]; RPL9P8 (BioGRID) [PMID 35831314]; RPS4X (IntAct) [PMID 26370502]; RPS6KB1 (BioGRID) [PMID 35831314]; RPS7 (IntAct) [PMID 26370502]; SAP18 (BioGRID) [PMID 22939629]; SGCG (IntAct/BioGRID) [PMID 23414517]; SH3BGRL3 (BioGRID) [PMID 31536960]; SLK (BioGRID) [PMID 35831314]; SMAD2 (BIND/IntAct/BioGRID/HPRD) [PMID 15231748]; SMAD9 (BIND/IntAct/BioGRID/HPRD) [PMID 15231748]; SMARCC2 (BioGRID) [PMID 22939629]; SNAP23 (BioGRID) [PMID 22939629].
PSAP interacts with SNCA (BioGRID) [PMID 22939629]; SNRPA1 (BioGRID) [PMID 22939629]; SOD1 (IntAct/BioGRID) [PMID 29128334]; SRI (BioGRID) [PMID 31536960]; SRSF5 (BioGRID) [PMID 22939629]; SSR1 (BioGRID) [PMID 22939629]; SUMO2 (BioGRID) [PMID 22939629]; SURF4 (BioGRID) [PMID 22939629]; TBCA (BioGRID) [PMID 31536960]; TCERG1 (BioGRID) [PMID 22939629]; TCOF1 (BioGRID) [PMID 31536960]; TEX101 (IntAct/BioGRID) [PMID 30097533]; TGOLN2 (BioGRID) [PMID 35696571]; THRAP3 (BioGRID) [PMID 22939629]; TRIM67 (BioGRID) [PMID 36215168]; TSN (BioGRID) [PMID 35831314]; TXN (BioGRID) [PMID 31536960]; TXNDC12 (BioGRID) [PMID 31536960]; U2AF1 (BioGRID) [PMID 22939629]; UBE3A (IntAct/BioGRID) [PMID 21900206]; UBL3 (BioGRID) [PMID 35411049]; USP4 (BioGRID) [PMID 23022198]; USP48 (BioGRID) [PMID 22863883, 33903120, 35831314]; VCP (IntAct/DIP) [PMID 19570996]; VPS29 (BioGRID) [PMID 22863883].
PSAP interacts with VPS35 (BioGRID) [PMID 22863883]; ZBED1 (IntAct/BioGRID/HPRD) [PMID 16713569, 32296183]; ZRANB1 (BioGRID) [PMID 33853758, 35944360].
PSAP is in a complex with ASAH1 (CORUM) [PMID 22927646]; NR5A1 (CORUM) [PMID 22927646].